Set: HYDROXYZINE PAMOATE
Species: Homo sapiens
Database: Harmonizome dataset DGIdb Drug Targets 2026
Link: https://dgidb.org/results?searchType=drug&searchTerms=HYDROXYZINE PAMOATE
Set type: drug
Association: protein-drug associations by data aggregation and curation
Measurement: association by data aggregation

Genes (10):
- POLH (DNA polymerase eta)
- PLK1 (polo like kinase 1)
- HRH1 (histamine receptor H1)
- FEN1 (flap structure-specific endonuclease 1)
- POLI (DNA polymerase iota)
- POLK (DNA polymerase kappa)
- HSD17B10 (hydroxysteroid 17-beta dehydrogenase 10)
- KDM4A (lysine demethylase 4A)
- MAPT (microtubule associated protein tau)
- EHMT2 (euchromatic histone lysine methyltransferase 2)
